sulfur dioxygenase activity
Pseudomonas aeruginosa PAO1, Gene Ontology annotations

Catalysis of the reaction: S-sulfanylglutathione + O2 + H2O = sulfite + glutathione + 2 H+.

Identifier: GO:0050313
Synonyms: sulphur dioxygenase activity
Parent terms: is a oxidoreductase activity, acting on single donors with incorporation of molecular oxygen, incorporation of two atoms of oxygen
Aspect: molecular function
Evidence codes: IBA biological aspect of ancestor; IEA electronic annotation

Genes annotated directly (1):
- PA2915 (hypothetical protein): enables, IEA; IBA
